GO term: 3',5'-cyclic-nucleotide phosphodiesterase activity
Species: Aspergillus nidulans FGSC A4
Database: Gene Ontology annotations
Description: Catalysis of the reaction: a nucleoside 3',5'-cyclic phosphate + H2O = a nucleoside 5'-phosphate.
Identifier: GO:0004114
Synonyms: 3',5' cyclic-nucleotide phosphodiesterase activity
Parent terms: is a cyclic-nucleotide phosphodiesterase activity
Child terms with annotated genes: 3',5'-cyclic-AMP phosphodiesterase activity (2); 3',5'-cyclic-GMP phosphodiesterase activity (2)
Aspect: molecular function
Evidence codes: IEA electronic annotation

Genes annotated directly (1):
- pdeB (3',5'-cyclic-nucleotide phosphodiesterase PDE2): enables, IEA

Further genes annotated to more specific terms (1):
pdeA
